tetrahydrofolate interconversion
Escherichia coli K-12, Gene Ontology annotations

The chemical reactions and pathways by which one-carbon (C1) units are transferred between tetrahydrofolate molecules, to synthesize other tetrahydrofolate molecules.

Identifier: GO:0035999
Synonyms: folate cycle; folate transformations
Parent terms: is a one-carbon metabolic process; is a tetrahydrofolate biosynthetic process
Aspect: biological process
Evidence codes: IBA biological aspect of ancestor; IDA direct assay; IEA electronic annotation

Genes annotated directly (6):
- fau (5-formyltetrahydrofolate cyclo-ligase): involved in, IBA
- metF (5,10-methylenetetrahydrofolate reductase): involved in, IBA; IEA
- folD (bifunctional methylenetetrahydrofolate dehydrogenase/methenyltetrahydrofolate cyclohydrolase): involved in, IBA; IEA
- metE (cobalamin-independent homocysteine transmethylase): involved in, IDA PMID:8572314
- glyA (serine hydroxymethyltransferase): involved in, IEA
- metH (cobalamin-dependent methionine synthase): involved in, IDA PMID:8572314
